Transcription factor: SMYD3 (SET and MYND domain containing 3)
Species: Homo sapiens
Database: ChEA3 tissue library, heart
Content: genes co-expressed with the factor in samples of this tissue

Co-expressed genes (300):
GDF6, LIPH, BST1, CDCP1, FST, ARSB, ANO10, THY1, CLPTM1L, PSG8, PADI1, MYO1D, KDELR3, RGS4, QPCTL, LOXL4, TMEM158, RP11-529A4.4, SLC39A6, P4HA3, ACLY, RP11-115L11.1, CPA4, CEACAMP10, PLOD2,
SRPRB, KCTD4, CABCOCO1, RP1-186E20.1, DHCR7, MYH13, CALU, ITGB5, ROS1, ARMC9, SCD, ENTPD7, MSMO1, OSTC, TMED9, ZPLD1, FKBP14, LRP12, GLIPR1, TRAV39, TMED3, CAP1, ATP6AP2, CDKN2A, TMEM181,
LOXL3, PLXNA3, SEMA4F, CD44, XG, TRBV12-4, TM7SF3, CSMD2, CTAGE1, HSF2BP, TLCD3A, LOX, TBL2, TM2D2, ARF4, SLC31A1, DCAF4, TOR1B, RND3, ZNF815P, TMEM171, SQLE, HTR2A, AC009238.8, PON2,
CNGA3, GOLGA5, SLC39A11, DAW1, RTN4, LDHAP4, C11orf24, LBHD1, RALA, KCTD8, ADTRP, GALNT1, AP1S1, TXN, EXT1, PDIA5, CGREF1, GPX8, SERPINE2, RPL29P19, ERGIC1, P4HA1, ALG5, CKAP4, DOK1,
MFSD2A, NIPA1, NIPAL3, DPP4, KRTAP2-3, FCHSD1, YIPF5, ANXA2, PIGV, EXT2, AC090094.1, PGM3, TCTN3, KDELR2, PGM2L1, SLC35B3, DNASE2, UCHL1, ALKAL1, SPRED3, EDA2R, FIG4, TIGAR, NOX1, SH2D5,
CACNA2D1, FAM3C2P, ITGA2, NAT1, GPR108, DEPDC7, APMAP, ANXA5, CDK7, AP5Z1, PLIN3, IKBIP, TEKTIP1, SUPT20HL1, S100A11, SUGCT, FAP, MAN1B1, NSF, SLC22A23, CPPED1, DAP, DUSP14, PIGG, TOR1A,
FNDC4, CNIH3, PDLIM4, ITGA3, ARFIP2, SMURF2, CREB3, OAT, GBA1, PI4K2A, SLC35B2, DENND10, ATP6V1H, ENTREP3, LIMA1, CCL26, SH3BGRL3, ADAM12, CYP51A1, AC009237.17, AC009238.7, STT3A, AMIGO2, ZNF474, BBS7,
SLC20A1, MINPP1, EDEM2, TPBG, IL22RA2, RECK, FAM114A1, FANK1, LRRC8E, TPGS2, CNN3, CAPN2, BCL10, ASPHD1, PSMD2, MCFD2, EVA1A, PSG5, MOK, TTC8, ZDHHC9, IFITM10, SDF2, TSPAN5, ALG1,
GALNT5, FN1, PAPSS2, PLXNB3, LZTFL1, DHDDS, MEGF6, EPDR1, S100A16, PDIA3, GPR156, P4HA2, PCDH10, SEC24D, SLC38A12, RXFP1, TMEM237, FICD, SUSD1, KCTD5, MGARP, ENO1P4, SEC61B, DCTD, MPZL1,
C12orf75, SH3BP5L, FGF5, ATL1, EXTL2, SLC2A6, LRRC43, NME1, MYDGF, FADS2, GBA1LP, NCS1, B4GALT7, SFRP4, HMGCR, PRSS23, P3H4, DDOST, TNFRSF10D, ACTN1, C22orf23, PDCD1LG2, GORASP2, SLC46A1, PRNP,
AGA, PRAF2, RNF182, TPST1, OCRL, ITGB1, STIMATE, RABIF, CCIN, DZIP1, INSIG1, RAP1GDS1, NCSTN, LAMP2, SLC2A10, GUCY2F, PIP4K2C, PNPLA3, DDB2, VPS41, RP11-49C9.2, BFAR, PRPS1, RPN2, ALG2,
PRUNE2, HARBI1, SUMF1, KIF3B, ADCY7, GTF2H1, EMP3, TSSK5P, BASP1, TMEM14A, ABHD4, PYCR1, ECM1, TMCO1, NIBAN2, CARM1LP, MSANTD3, LRP10, TXNRD3, OGFOD1, SLC16A13, GNG12, CD276, NABP1, GLMP
